abnormal sex gland morphology
Mus musculus (genes given as human orthologs), Harmonizome dataset MPO Gene-Phenotype Associations

any structural anomaly of any of the organized aggregations of cells that function as secretory or excretory organs and are associated with reproduction (Mammalian Phenotype Ontology, MP_0000653)

Link: http://www.informatics.jax.org/searches/Phat.cgi?id=MP:0000653
Set type: phenotype
Association: gene-phenotype associations from phenotyping studies of knockout mice
Measurement: association by various assays depending on phenotype

Genes (643):
ABCA1 ACOX1 ACP3 ACSBG1 ACSL4 ACVR2A ADAMTS1 ADGRG2 ADIPOR2 ADM ADRA1B ADRM1 AFF4 AFP AGO4 AGPS AGTPBP1 AHR AKAP12 AKAP9 AKT1 AKT2 ALKBH1 ALKBH5 ALMS1
AMBP AMH AMHR2 AMPH ANTXR1 APAF1 APC APEX1 AQP1 AQP8 AR ARHGDIA ARID5B ARL4A ARX ASB1 ASPM ASZ1 ATAT1 ATM ATN1 ATR ATXN2 B4GALNT1 B4GALT1
BAD BAX BCL2 BCL2L1 BCL2L2 BCO2 BCS1L BDKRB2 BECN1 BGLAP BMAL1 BMP15 BMP4 BMP5 BMP8A BMP8B BMPR1B BOLL BRCA1 BRCA2 BRD4 BUB1 CA2 CABLES1 CACNA2D2
CACNB4 CADM1 CALCRL CAMK4 CASP2 CASP3 CAV1 CBS CBX2 CBX3 CCDC169-SOHLH2 CCNA1 CCNB1IP1 CCND2 CCNE2 CCS CD59 CDK16 CDK2 CDK4 CDK6 CDKN1A CDKN1B CDKN1C CDKN2A
CDKN2C CDKN2D CEBPB CENPB CFTR CGA CHST8 CHTF18 CIB1 CKS2 CLCN2 CLDN11 CLPP CNBD2 CNOT7 COMT CPAP CPEB1 CREB3L4 CREM CRISP1 CRTC1 CSF1 CSF2 CTCFL
CTSV CUL4A CXCR2 CYP11A1 CYP11B2 CYP19A1 CYP26B1 CYP27B1 DAZ2 DAZAP1 DDR2 DDX20 DDX25 DDX4 DEDD DHCR24 DHH DKKL1 DLG1 DMC1 DMRT1 DMRTA1 DMRTC2 DMTF1 DNAJA1
DNAJC5 DND1 DNMT3L DPY19L2 DRD2 DYNLT2 E2F1 E2F6 EAF2 EBF2 EDA EFEMP1 EGR1 EGR4 EHD1 EHD4 EIF2S2 EIF4G3 ELMO1 ELOVL2 EMX2 ENO4 EPB41L2 EPHA4 ERCC2
ESR1 ESR2 ETV5 EWSR1 EXO1 FADS2 FAM20C FANCA FANCC FANCD2 FANCG FANCL FANCM FBN1 FEM1B FGF10 FGF9 FGFR2 FHL5 FIGLA FKBP4 FKBP6 FMR1 FNDC3A FOS
FOXC1 FOXL2 FOXN1 FOXO3 FOXP3 FSHB FSHR FST FUS FXR1 FYN FZD1 FZD4 GADD45G GAL GAL3ST1 GALNT3 GALP GAMT GATA4 GATA5 GATM GBA2 GDF7 GDF9
GDNF GGT1 GHR GJA1 GJA4 GLI3 GNPAT GNPTAB GNRH1 GNRHR GOLGA3 GPR149 GPRC6A GSTK1 GTF2A1 GTF2I GTSF1 H2AX HCST HDAC2 HELQ HERC2 HEXB HFM1 HIP1
HMGA1 HMGA2 HMGB2 HMOX1 HORMAD1 HORMAD2 HOXA10 HOXA11 HOXA13 HOXB13 HOXD13 HPGD HPRT1 HSD17B4 HSF2 HSP90AA1 HSPA2 HSPA4 HTR1B IFNG IFNGR1 IGF2R IL11RA IL15 IL2RB
IL2RG IMMP2L ING2 INHA INHBA INPP5B INS INSL3 INSL6 IP6K1 IRS2 ITGB7 JAM3 JMJD1C JUND KATNAL1 KATNB1 KCNJ6 KDM3A KDM4D KIF18A KISS1 KISS1R KIT KITLG
KL KLHL10 KMT2E KPNA1 KRAS LACTB2 LAMA2 LAMC1 LASP1 LATS1 LBR LEP LEPR LFNG LGR4 LHB LHCGR LHX1 LHX3 LHX9 LIF LIMK2 LIN28A LIPC LIPE
LMNA LMTK2 LOC101929327 LRAT LRP2 LZTS2 M1AP MAB21L1 MAD2L2 MAEL MAGEL2 MAN2A2 MAP2 MAP3K4 MAP7 MARK2 MCM8 MCM9 MCPH1 MDC1 MECP2 MEI1 MEI4 MEIOB MEN1
MGAT2 MIDN MKS1 MLH1 MLH3 MNS1 MORC1 MOS MOV10L1 MSH4 MSH5 MSMB MST1R MXI1 MYBL1 MYO6 NANOS2 NANOS3 NBN NCOA1 NCOA2 NDC1 NECTIN2 NEK1 NHLH2
NKD1 NKX2-1 NKX3-1 NOBOX NOG NOS1 NOS2 NOS3 NPC1 NPEPPS NPHP1 NPPC NPR2 NR0B1 NR0B2 NR1H2 NR1H3 NR2C2 NR2F2 NR5A1 NR5A2 NRTN NTRK2 NUP210L NUPR1
NXF2 OCA2 OCLN OSR1 OTC OTX1 OTX2 OVOL1 PABPC1L PAFAH1B1 PAFAH1B2 PANK2 PAPOLB PARL PATZ1 PAX2 PAX8 PCSK1 PCSK6 PCYT1B PDCD4 PDPK1 PEG3 PEPD PER2
PEX7 PFDN5 PGR PHF13 PICK1 PIK3CA PIN1 PIP PIWIL1 PIWIL2 PIWIL4 PLAG1 PLAU PLCB1 PLD6 PLEKHA1 PLEKHA5 PLK4 PMS2 POLG PORCN POSTN PPM1D PPP1CC PRDM1
PRDM9 PRDX4 PRL PRLR PROKR2 PROP1 PSAP PSEN1 PSIP1 PSMC3IP PTCH1 PTDSS2 PTEN PTGER2 PTGS1 PTGS2 PTH2 PTP4A2 PTPN6 PTTG1 PTX3 PUM1 PUM2 RABL2A RAD18
RAD21L1 RAD23B RAD51C RANBP9 RARA RARG RBP1 RBP4 REC8 RET RLN1 RNF168 RNF17 RNF8 ROBO1 ROR2 RSPO1 RSPO2 RXFP1 RXFP2 RXRB SAFB SBF1 SCARA5 SCG5
SCMH1 SCRIB SELENBP1 SEPTIN12 SERPINA5 SERPINE2 SERPINF1 SFRP1 SGO2 SGPL1 SH2B1 SH2D3C SIAH1 SIRT1 SIX5 SKP2 SLC12A2 SLC14A1 SLC14A2 SLC19A1 SLC19A2 SLC25A31 SLC26A4 SLC4A2 SLC9A3
SLX4 SMAD1 SMC1B SMPD3 SNAI2 SNORD50A SNORD50B SNRPE SOD1 SOHLH1 SOX2 SOX3 SOX8 SP4 SPAG16 SPATA22 SPINK2 SPMAP2 SPO11 SPTBN1 SRD5A2 SRY STAR STAT5A STC2
STRA8 STRBP STUB1 STX2 SULT1E1 SUN1 SYCE1 SYCE2 SYCE3 SYCP1 SYCP2 SYCP3 TAF4B TAF7L TAS1R1 TASP1 TBC1D20 TBC1D4 TBPL1 TBPL2 TBXT TCF21 TDRD1 TDRD5 TDRD6
TDRD7 TDRD9 TDRKH TERB1 TERC TERT TET1 TEX12 TEX14 TEX15 TGFB2 TIAL1 TIMP1 TINF2 TIPARP TKT TMF1 TMPRSS11A TMPRSS6 TNF TNFAIP6 TOM1L2 TP53 TP63 TP73
TPST2 TRAF6 TRIP13 TSC22D3 TSN TYR TYROBP UACA UBB UBE2B UBE3A UBR2 USP1 USP2 UTP14C VDR VGF VIP VIPR2 VPS54 VRK1 WDR48 WDR77 WHRN WNT4
WNT7A WT1 WWOX XPA YBX2 YBX3 ZBTB16 ZC3HC1 ZFP42 ZFX ZGLP1 ZNF148 ZNF274 ZNF384 ZP1 ZP2 ZP3 ZPBP
